# ERKs are inactivated

Organism: Homo sapiens
Source: Harmonizome dataset Reactome Pathways 2014
Set type: pathway

Genes (12):
- DUSP3 (dual specificity phosphatase 3)
- DUSP4 (dual specificity phosphatase 4)
- DUSP6 (dual specificity phosphatase 6)
- DUSP7 (dual specificity phosphatase 7)
- MAPK1 (mitogen-activated protein kinase 1)
- MAPK3 (mitogen-activated protein kinase 3)
- MAPK7 (mitogen-activated protein kinase 7)
- PPP2CA (protein phosphatase 2 catalytic subunit alpha)
- PPP2CB (protein phosphatase 2 catalytic subunit beta)
- PPP2R1A (protein phosphatase 2 scaffold subunit Aalpha)
- PPP2R1B (protein phosphatase 2 scaffold subunit Abeta)
- PPP2R5D (protein phosphatase 2 regulatory subunit B'delta)

Link: http://www.reactome.org/PathwayBrowser/#/R-HSA-202670
